# Cacna1g

Organism: Mus musculus
Source: miEAA, miRTarBase mature

microRNAs (3):
mmu-miR-216a-5p mmu-miR-5119 mmu-miR-3071-5p
